Organism: Schizosaccharomyces pombe
Source: PomBase single-locus phenotype annotations

Genes whose perturbation gives this phenotype (27):
- cyr1 (adenylate cyclase): cyr1delta (deletion, Northern assay) PMID:7565608
- rdh54 (ATP-dependent DNA translocase Rdh54): rdh54-70%-deleted (other, Not assayed or wild type, transcript expression level) PMID:21084840
- wdr83 (WD repeat-containing protein): wdr83delta (deletion, transcript expression level) PMID:36361590
- ppr3 (PPR repeat-containing protein Ppr3): ppr3delta (deletion, transcript expression level) PMID:21727087
- rnc1 (RNA-binding protein Rnc1): rnc1(S/T6A) (amino_acid_mutation, Not assayed or wild type, quantitative PCR) PMID:31911490; rnc1(m3KH) (amino_acid_mutation, Not assayed or wild type, quantitative PCR) PMID:31911490
- gih35 (ATP-dependent RNA helicase): gih35delta (deletion, transcript expression level) PMID:36361590
- trm732 (tRNA methylation protein): trm732delta (deletion, transcript expression level) PMID:29596413
- ppr5 (PPR repeat-containing protein Ppr5): ppr5delta (deletion, transcript expression level) PMID:21727087
- ppr10 (protein Ppr10): ppr10delta (deletion, quantitative PCR) PMID:33049028
- cdc2 (cyclin-dependent protein kinase Cdk1/Cdc2): cdc2-33 (amino_acid_mutation, Not assayed or wild type, transcript expression level) PMID:9303312
- spt20 (SAGA complex subunit Spt20): spt20delta (deletion, Northern assay) PMID:19056896
- thi4 (bifunctional thiamine-phosphate dipyrophosphorylase/hydroxyethylthiazole kinase): thi4-4 (unknown, Northern assay) PMID:7499352
- trt1 (telomerase reverse transcriptase Trt1): trt1delta::his3+ (disruption, Null, Chromatin immunoprecipitation experiment) PMID:29422503
- ofd1 (2-oxoglutarate and Fe(2+) dioxygenase domain-containing protein 1): ofd1delta (deletion, Northern assay) PMID:22017871
- pho7 (transcription factor Pho1): pho7delta (deletion, transcript expression level) PMID:26264592
- ppr7 (PPR repeat-containing protein Ppr7): ppr7delta (deletion, transcript expression level) PMID:21727087
- ppr6 (PPR-repeat protein ppr6): ppr6delta (deletion, transcript expression level) PMID:21727087
- ccq1 (shelterin complex HEAT repeat subunit Ccq1): ccq1delta (deletion, Chromatin immunoprecipitation experiment) PMID:29422503
- ppr1 (PPR repeat-containing protein Ppr1): ppr1delta (deletion, transcript expression level) PMID:21727087
- ppr4 (translation regulator Ppr4): ppr4delta (deletion, transcript expression level) PMID:21727087
- ppr8 (PPR repeat-containing protein Ppr8): ppr8delta (deletion, transcript expression level) PMID:21727087
- cut1 (separase): cut1+ (wild_type, Overexpression, Western blot assay) PMID:9635190
- est1 (telomerase regulator Est1): est1delta (deletion, Chromatin immunoprecipitation experiment) PMID:29422503
- ppr2 (PPR repeat-containing protein Ppr2): ppr2delta (deletion, transcript expression level) PMID:21727087
- ubp8 (SAGA complex ubiquitin Ubp8): ubp8delta (deletion, Northern assay) PMID:19056896
- pma1 (P3-type proton ATPase Pma1): pma1-L18 (amino_acid_mutation, Not assayed or wild type, cell growth assay) PMID:20829365
- gpl1 (Gpl1-Gih35-Wdr83 complex RNA-binding subunit): gpl1delta (deletion, transcript expression level) PMID:36361590

Further genes annotated to more specific terms (249):
hus1, grc3, rpn11, cut14, tho4, mamRNA, scd1, cuf2, swd2, ntp1, csx1, sir2, hht3, mak1, swi6, vgl1, php4, sme2, rmn1, tup12, sen1, hht2, ndk1, cid14, pmh1,
res1, asf1, plo1, prr1, sgf29, hip1, nts1, mcs6, teb1, leo1, mog1, uvi31, cbp6, nup131, grx4, mot2, pub1, nup40, pmc3, pmc4, snf21, sin1, raf2, ers1, tps1,
apc14, alm1, swd3, nda2, tfx1, mtl1, wis1, zas1, tup11, mss51, raf1, sty1, tti2, rum1, ryh1, rad17, iec1, set1, cam1, iss10, elp3, mex67, prp2, nuc2, sus1,
prt1, sfh1, msc1, seb1, rep2, spt7, clr2, rad9, cdc25, red1, rpm1, dss1, gcn5, yox1, mei2, clr6, fxn1, rad51, red5, nc-pho1, rad26, mrh5, res2, snR107, nup124,
trm8, psk1, trz2, rpl3002, hmo1, atf1, loz1, smn1, dis3, any1, sum1, rrp6, pap1, clr4, sla1, adh4, ras1, gsf2, cox18, spc2, nup60, ell1, paf1, ctr6, pku80,
chp2, opi10, seh1, mak3, ulp2, rhb1, taf51, pop1, isp6, tsc2, rad1, prp11, exo2, hba1, mug28, rad3, pmp1, clr1, tor2, rsv1, fra1, sac32, ski7, cdc7, csi1,
ppk9, fra3, SPOM_SPCC417.09C, chp1, pst1, mtr4, dad2, cdc28, slm9, set3, rpm2, cig2, cbf12, hrp3, rst2, caf1, sod1, hos2, mst2, gad8, mei4, pac1, ago1, mpr1, tor1,
taf5, htb1, prp12, ncRNA.1343, poz1, fep1, pab2, sum3, hrb1, lsk1, pka1, rap1, cay1, lsd1, cph2, arz1, pcl1, cdc10, gar2, mmi1, mpa1, plb1, cds1, pir2, ufd1,
ste11, gcs1, uaf2, mss116, ofd2, mak2, crm1, nc-tgp1, snu4, mlo3, mti2, ash2, tas3, gpa2, mlo1, stc1, sdc1, ssa1, tsn1, sgo2, ams2, cid12, sgf73, rik1, arp9,
shg1, byr1, dcr1, cpc2, pnu1, rcd1, bqt4, mei3, dad5, ste20, pat1, lem2, rhn1, zfs1, spf1, cuf1, swd1, ctr4, clr3, mit1, ace2, pom152, pop2, scr1

Phenotype: normal RNA level
A cell phenotype in which the amount of RNA measured in a cell is normal (i.e. indistinguishable from wild type). Total RNA or a specific RNA, such as the mRNA transcribed from a gene of interest, may be affected.
Identifier: FYPO:0000840
Synonyms: normal cellular RNA level; normal transcript level
Parent terms: is a normal level of substance in cell
Child terms with annotated genes: normal RNA level during nitrogen starvation (14); normal RNA level during vegetative growth (234); normal RNA level during glucose starvation (7); normal RNA level during sporulation (3); normal RNA level during cellular response to pheromone (1); normal RNA level during meiotic cell cycle (9); normal antisense RNA level (6); normal RNA level during sulfur starvation (1)
